Organism: Homo sapiens
Source: Enrichr library PheWeb 2019
Set type: genes mapped to variants associated with a trait
Resource: http://pheweb.sph.umich.edu/

Genes (23):
ADGRE5, ADRA2A, AIPL1, ANK2, DIAPH3, DTHD1, EBF3, FRMD5, GALNT8, KIF20B, LSAMP, MBL2, MMP3, PCDH15, PCDH20, PTHLH, REG3G, RPTOR, TBC1D4, UNC5CL, WDR41, WNT9B, WT1

Gene list: Other hypertensive complications
